microRNA set: regulation of sensory perception of pain (GO:0051930)
Species: Rattus norvegicus
Database: miEAA, GO Annotations indirect mature

microRNAs (9):
- rno-miR-27a-3p
- rno-miR-9a-5p
- rno-miR-30e-5p
- rno-miR-342-3p
- rno-miR-199a-5p
- rno-miR-150-5p
- rno-miR-290
- rno-miR-181c-5p
- rno-miR-214-3p
